Disease: pleuropulmonary blastoma
Species: Rattus norvegicus
Database: Alliance of Genome Resources disease annotations
Description: A pulmonary blastoma that derives from the lung or pleural cavity.
Identifier: DOID:4769
Synonyms: DICER1-RELATED PLEUROPULMONARY BLASTOMA CANCER PREDISPOSITION SYNDROME; PPB; PPB familial tumor and dysplasia syndrome; PPBFTDS
Parent terms: is a pulmonary blastoma
Evidence codes: IEA electronic annotation

Associated genes (3):
- Dicer1 (dicer 1 ribonuclease III): implicated via orthology, IEA based on DICER1 (Hsa)
- Fgf9 (fibroblast growth factor 9): implicated via orthology, IEA based on Fgf9 (Mmu)
- Yy1 (YY1 transcription factor): implicated via orthology, IEA based on Yy1 (Mmu)
